Organism: Homo sapiens
Source: miEAA, miRTarBase mature

microRNAs (5):
- hsa-miR-215-5p
- hsa-miR-125b-5p
- hsa-miR-7-5p
- hsa-miR-1229-3p
- hsa-miR-192-5p

microRNA set: KIF24
